Gene set: PMC6172149 F1
Species: Homo sapiens
Database: Enrichr library PFOCR Pathways 2023
Study: PMC6172149
Set type: genes read from a pathway figure of a published paper
Resource: https://pfocr.wikipathways.org/

Genes (13):
AR CXCL10 CXCL11 CXCL9 IL6 MAVS TF TFPI TLR2 TLR4 TLR9 TNF TRF
